TG(22:5(4Z,7Z,10Z,13Z,16Z)/20:3n6/o-18:0)
Homo sapiens, Harmonizome dataset HMDB Metabolites of Enzymes

Link: http://www.hmdb.ca/metabolites/HMDB55060
Set type: metabolite
Association: protein-metabolite associations by manual literature curation
Measurement: association by literature curation

Genes (34):
P4HB, CES1, MOGAT3, MOGAT1, CPT2, APOA4, MTTP, APOE, SLC27A1, APOA1, DGAT1, APOB, LIPF, LIPE, APOA5, CPT1B, LIPG, CEL, LIPC, CD36, MGLL, PNLIP, PNPLA4, APOC3, PNLIPRP1,
MOGAT2, CETP, CPT1A, PLB1, PNPLA3, PNLIPRP2, DGAT2, LPL, LIPA
